Phenotype: Positive Romberg sign
Species: Homo sapiens
Database: Human Phenotype Ontology gene annotations
Description: The patient stands with the feet placed together and balance and is asked to close his or her eyes. A loss of balance upon eye closure is a positive Romberg sign and is interpreted as indicating a deficit in proprioception.
Identifier: HP:0002403
Parent terms: is a Impaired proprioception

Genes with this phenotype in their diseases (31):
- ABCB7 (ATP binding cassette subfamily B member 7): X-linked sideroblastic anemia with ataxia (OMIM:301310, 1/1)
- LITAF (lipopolysaccharide induced TNF factor): Charcot-Marie-Tooth disease type 1C (OMIM:601098, 1/2)
- RFC1 (replication factor C subunit 1): cerebellar ataxia with neuropathy and bilateral vestibular areflexia syndrome (OMIM:614575)
- RTN2 (reticulon 2): hereditary spastic paraplegia 12 (OMIM:604805, 1/1)
- NEFL (neurofilament light chain): Charcot-Marie-Tooth disease type 1F (ORPHA:101085, frequent)
- SCO2 (synthesis of cytochrome C oxidase 2): cardioencephalomyopathy, fatal infantile, due to cytochrome c oxidase deficiency 1 (OMIM:604377, 1/1)
- RNASEH1 (ribonuclease H1): progressive external ophthalmoplegia with mitochondrial DNA deletions, autosomal recessive 2 (OMIM:616479, 1/4)
- PDXK (pyridoxal kinase): neuropathy, hereditary motor and sensory, type VIc, with optic atrophy (OMIM:618511, 4/4)
- MPV17 (mitochondrial inner membrane protein MPV17): mitochondrial DNA depletion syndrome 6 (hepatocerebral type) (OMIM:256810, 2/2)
- CAMTA1 (calmodulin binding transcription activator 1): Non-progressive cerebellar ataxia with intellectual disability (ORPHA:314647)
- OPA3 (outer mitochondrial membrane lipid metabolism regulator OPA3): Autosomal dominant optic atrophy and cataract (ORPHA:67036, occasional)
- TWNK (twinkle mtDNA helicase): Sensory ataxic neuropathy-dysarthria-ophthalmoparesis syndrome (ORPHA:70595, frequent); sensory ataxic neuropathy, dysarthria, and ophthalmoparesis (OMIM:607459, 2/7); Perrault syndrome 5 (OMIM:616138)
- SPG11 (SPG11 vesicle trafficking associated, spatacsin): Charcot-Marie-Tooth disease axonal type 2X (OMIM:616668, 7/29)
- MFN2 (mitofusin 2): neuropathy, hereditary motor and sensory, type 6A (OMIM:601152)
- RNF170 (ring finger protein 170): autosomal dominant sensory ataxia 1 (OMIM:608984, 1/2)
- MTTP (microsomal triglyceride transfer protein): Abetalipoproteinemia (ORPHA:14, occasional)
- KNSTRN (kinetochore localized astrin (SPAG5) binding protein): Combined immunodeficiency with facio-oculo-skeletal anomalies (ORPHA:221139, frequent)
- TTR (transthyretin): amyloidosis, hereditary systemic 1 (OMIM:105210, 1/4)
- SH3TC2 (SH3 domain and tetratricopeptide repeats 2): Charcot-Marie-Tooth disease type 4C (ORPHA:99949, occasional)
- POLR3A (RNA polymerase III subunit A): Tremor-ataxia-central hypomyelination syndrome (ORPHA:447896, frequent)
- TTPA (alpha tocopherol transfer protein): Ataxia with vitamin E deficiency (ORPHA:96, occasional); familial isolated deficiency of vitamin E (OMIM:277460, 1/1)
- XRCC1 (X-ray repair cross complementing 1): spinocerebellar ataxia, autosomal recessive 26 (OMIM:617633, 1/1)
- PLD3 (phospholipase D family member 3): spinocerebellar ataxia 46 (OMIM:617770)
- DARS2 (aspartyl-tRNA synthetase 2, mitochondrial): Charcot-Marie-tooth disease axonal type 2LL (OMIM:621485, 2/2)
- TBP (TATA-box binding protein): spinocerebellar ataxia type 17 (OMIM:607136)
- IRF2BPL (interferon regulatory factor 2 binding protein like): neurodevelopmental disorder with regression, abnormal movements, loss of speech, and seizures (OMIM:618088, 1/5)
- FLVCR1 (FLVCR choline and heme transporter 1): Posterior column ataxia-retinitis pigmentosa syndrome (ORPHA:88628, occasional); posterior column ataxia-retinitis pigmentosa syndrome (OMIM:609033)
- ITPR1 (inositol 1,4,5-trisphosphate receptor type 1): spinocerebellar ataxia type 29 (OMIM:117360, 1/1)
- PIK3CD (phosphatidylinositol-4,5-bisphosphate 3-kinase catalytic subunit delta): Combined immunodeficiency with facio-oculo-skeletal anomalies (ORPHA:221139, frequent)
- POU4F1 (POU class 4 homeobox 1): Non-progressive cerebellar ataxia with intellectual disability (ORPHA:314647)
- POLG (DNA polymerase gamma, catalytic subunit): progressive external ophthalmoplegia with mitochondrial DNA deletions, autosomal recessive 1 (OMIM:258450); Recessive mitochondrial ataxia syndrome (ORPHA:94125, frequent); Sensory ataxic neuropathy-dysarthria-ophthalmoparesis syndrome (ORPHA:70595, frequent); 1 more

Genes in whose patients this phenotype was looked for and not seen (3):
- CLDN9 (claudin 9): hearing loss, autosomal recessive 116 (OMIM:619093, 0/3)
- PLS1 (plastin 1): hearing loss, autosomal dominant 76 (OMIM:618787, 0/4)
- RIPOR2 (RHO family interacting cell polarization regulator 2): autosomal recessive nonsyndromic hearing loss 104 (OMIM:616515, 0/6)
